Organism: Danio rerio
Source: Gene Ontology annotations
Aspect: molecular function
Evidence codes: IBA biological aspect of ancestor; IEA electronic annotation

Genes annotated directly (1):
- carnmt1: enables, IEA; IBA

GO term: carnosine N-methyltransferase activity
Catalysis of the reaction: S-adenosyl-L-methionine + carnosine = S-adenosyl-L-homocysteine + anserine + H+.
Identifier: GO:0030735
Parent terms: is a S-adenosylmethionine-dependent methyltransferase activity
